Aortic Rupture
Homo sapiens, Rat Genome Database disease ontology annotations

The tearing or bursting of the wall along any portion of the AORTA, such as thoracic or abdominal. It may result from the rupture of an aneurysm or it may be due to TRAUMA.

Identifier: DOID:9004080
Synonyms: Aortic Ruptures; Ruptured Aortic Aneurysm; Ruptured Aortic Aneurysms
Parent terms: is a aortic aneurysm; is a Ruptured Aneurysm; is a Rupture
Evidence codes: EXP inferred from experiment; IEP expression pattern; ISO sequence orthology

Genes annotated directly (7):
- EDN2 (endothelin 2): IEP PMID:11947982
- MMP2 (matrix metallopeptidase 2): EXP from CTD PMID:18178469
- MMP9 (matrix metallopeptidase 9): EXP from CTD PMID:18178469
- VKORC1 (vitamin K epoxide reductase complex subunit 1): EXP from CTD PMID:16549638
- FBN1 (fibrillin 1): EXP from CTD PMID:18178469
- NPR1 (natriuretic peptide receptor 1): ISO PMID:9405681
- ATP7A (ATPase copper transporting alpha): EXP from CTD PMID:2346371
